potassium ion transmembrane transport
Xenopus laevis, Gene Ontology annotations

A process in which a potassium ion is transported from one side of a membrane to the other.

Identifier: GO:0071805
Synonyms: potassium ion membrane transport
Parent terms: is a potassium ion transport; is a monoatomic cation transmembrane transport
Child terms with annotated genes: potassium ion import across plasma membrane (4)
Aspect: biological process
Evidence codes: IEA electronic annotation; ISS sequence or structural similarity

Genes annotated directly (1):
- kcna2.L (potassium channel, voltage gated shaker related subfamily A, member 2 L homeolog): acts upstream of or within, ISS

Genes annotated directly: acts upstream of or within, IEA (31):
kcnj11.L, kcnj11.S, kcnj21.L, kcnj21.S, kcnj8.L, kcnj8.S, kcnk1.L, kcnk1.S, kcnk10.L, kcnk10.S, kcnk13.L, kcnk13.S, kcnk15.L, kcnk15.S, kcnk16.L, kcnk2.L, kcnk2.S, kcnk5.S, kcnk6.L, kcnk6.S, kcnk7.L, kcnk9.L, lrrc38.L, lrrc52.L, lrrc52.S,
lrtm2.S, slc9d1.L, tmem38a.L, tmem38a.S, tmem38b.L, tmem38b.S

Further genes annotated to more specific terms (4):
kcnj1.S, atp1b1.S, kcnj1.L, atp1a1.L
